duvelisib
Homo sapiens, DrugCentral

Targets (4):
- PIK3CA (phosphatidylinositol-4,5-bisphosphate 3-kinase catalytic subunit alpha): inhibitor; pIC50 5.8; kinase
- PIK3CB (phosphatidylinositol-4,5-bisphosphate 3-kinase catalytic subunit beta): inhibitor; pIC50 7.07; kinase
- PIK3CD (phosphatidylinositol-4,5-bisphosphate 3-kinase catalytic subunit delta): inhibitor; mechanism of action; pKd 10.638; kinase
- PIK3CG (phosphatidylinositol-4,5-bisphosphate 3-kinase catalytic subunit gamma): inhibitor; mechanism of action; pKd 9.62; kinase
